Disease: microphthalmia with limb anomalies
Species: Drosophila melanogaster
Database: Alliance of Genome Resources disease annotations
Description: A syndrome that is characterized by autosomal recessive inheritance of bilateral or unilateral clinical anophthalmia or microphthalmia and synostosis, syndactyly, oligodactyly and/or polydactyly that has material basis in homozygous mutation in the SMOC1 gene on chromosome 14q24.
Identifier: DOID:0060861
Synonyms: anophthalmia-syndactyly; anophthalmia-syndactyly syndrome; anophthalmia Waardenburg syndrome; Anophthalmos-syndactyly; anophthalmos with limb anomalies; MLA
Parent terms: is a autosomal recessive disease; is a Waardenburg syndrome
Evidence codes: IEA electronic annotation

Associated genes (1):
- magu (magu): implicated via orthology, IEA based on SMOC1 (Hsa), Smoc1 (Mmu)
